UGDH (Homo sapiens): relations recorded in MSigDB transcription factor motif sets

UGDH has its expression controlled by CEBPG; SP1; STAT5A; STAT6; TCF3.